Organism: Homo sapiens
Source: DSigDB
Evidence: PubChem bioassay activity

Targets (15):
- KCNQ1 (potassium voltage-gated channel subfamily Q member 1)
- GMNN (geminin DNA replication inhibitor): Potency 9.2 uM
- GLP1R (glucagon like peptide 1 receptor): Potency 11.2202 uM
- NPSR1 (neuropeptide S receptor 1): Potency 12.5893 uM
- ADAM10 (ADAM metallopeptidase domain 10)
- PLA2G1B (phospholipase A2 group IB)
- ATG4B (autophagy related 4B cysteine peptidase)
- HSP90AA1 (heat shock protein 90 alpha family class A member 1): AC50_uM 4.247 uM
- CYP19A1 (cytochrome P450 family 19 subfamily A member 1): Potency 23.7101 uM
- MAPT (microtubule associated protein tau): Potency 12.5893 uM
- KCNK3 (potassium two pore domain channel subfamily K member 3)
- NLRP3 (NLR family pyrin domain containing 3)
- AR (androgen receptor): Ratio Potency (uM) 20.1215 uM
- IDH1 (isocitrate dehydrogenase (NADP(+)) 1): Potency 9.2 uM
- HDAC3 (histone deacetylase 3)

Compound: Triclabendazole
